Organism: Homo sapiens
Source: DISEASES (Jensen lab), knowledge channel; confidence from 1 to 5

Genes annotated directly (1):
- ATM (ATM serine/threonine kinase): confidence 5, MedlinePlus

Term: ataxia telangiectasia
An autosomal recessive cerebellar ataxia that is characterized by cerebellar ataxia, telangiectases, immune defects, and a predisposition to malignancy and that has material basis in homozygous or compound heterozygous mutation in the ATM gene on chromosome 11q22.
Identifier: DOID:12704
Synonyms: AT; AT1; ataxia telangiectasia syndrome; Boder-Sedgwick syndrome; cerebello-oculocutaneous telangiectasia; Louis-Bar syndrome
Parent terms: is a autosomal recessive cerebellar ataxia; is a telangiectasis; is a primary immunodeficiency disease; is a Neurocutaneous Syndromes; is a DNA Repair-Deficiency Disorders
